TG(22:0/20:1(11Z)/20:3n6)
Homo sapiens, Harmonizome dataset HMDB Metabolites of Enzymes

Link: http://www.hmdb.ca/metabolites/HMDB46544
Set type: metabolite
Association: protein-metabolite associations by manual literature curation
Measurement: association by literature curation

Genes (34):
- CD36 (CD36 molecule (CD36 blood group))
- APOC3 (apolipoprotein C3)
- MOGAT1 (monoacylglycerol O-acyltransferase 1)
- APOA4 (apolipoprotein A4)
- PNPLA3 (patatin like domain 3, 1-acylglycerol-3-phosphate O-acyltransferase)
- P4HB (prolyl 4-hydroxylase subunit beta)
- CES1 (carboxylesterase 1)
- LIPA (lipase A, lysosomal acid type)
- PNLIPRP1 (pancreatic lipase related protein 1)
- APOB (apolipoprotein B)
- PNPLA4 (patatin like domain 4, phospholipase and triacylglycerol lipase)
- PNLIP (pancreatic lipase)
- LIPG (lipase G, endothelial type)
- APOA5 (apolipoprotein A5)
- CEL (carboxyl ester lipase)
- APOE (apolipoprotein E)
- DGAT1 (diacylglycerol O-acyltransferase 1)
- DGAT2 (diacylglycerol O-acyltransferase 2)
- LIPF (lipase F, gastric type)
- MOGAT2 (monoacylglycerol O-acyltransferase 2)
- LIPC (lipase C, hepatic type)
- CPT1A (carnitine palmitoyltransferase 1A)
- CETP (cholesteryl ester transfer protein)
- PLB1 (phospholipase B1)
- MOGAT3 (monoacylglycerol O-acyltransferase 3)
- CPT2 (carnitine palmitoyltransferase 2)
- PNLIPRP2 (pancreatic lipase related protein 2 (gene/pseudogene))
- MTTP (microsomal triglyceride transfer protein)
- MGLL (monoglyceride lipase)
- SLC27A1 (solute carrier family 27 member 1)
- LPL (lipoprotein lipase)
- APOA1 (apolipoprotein A1)
- CPT1B (carnitine palmitoyltransferase 1B)
- LIPE (lipase E, hormone sensitive type)
